Organism: Homo sapiens
Source: Human Phenotype Ontology gene annotations

Genes with this phenotype in their diseases (1):
- SLC12A2 (solute carrier family 12 member 2): Kilquist syndrome (OMIM:619080, 1/1)

Phenotype: Increased CSF albumin concentration
Identifier: HP:0500239
Synonyms: High albumin levels in cerebrospinal fluid
Parent terms: is a Abnormal CSF albumin concentration
